GO term: colon epithelial cell migration
Species: Rattus norvegicus
Database: Gene Ontology annotations
Description: The orderly movement of a colonic epithelial cell from one site to another, often during the development of a multicellular organism.
Identifier: GO:0061580
Parent terms: is a intestinal epithelial cell migration
Aspect: biological process
Evidence codes: IEA electronic annotation; ISO sequence orthology; ISS sequence or structural similarity

Genes annotated directly (1):
- Arsb (arylsulfatase B): involved in, ISS; IEA; ISO
